microRNA set: Adam11
Species: Mus musculus
Database: miEAA, miRTarBase mature

microRNAs (8):
mmu-miR-181a-5p, mmu-miR-185-5p, mmu-miR-19b-3p, mmu-miR-3473a, mmu-miR-34b-5p, mmu-miR-5123, mmu-miR-882, mmu-miR-9-5p
